# phytanate-CoA ligase activity

Organism: Mus musculus
Source: Gene Ontology annotations
Aspect: molecular function
Evidence codes: IEA electronic annotation; ISO sequence orthology; ISS sequence or structural similarity

Catalysis of the reaction: ATP + CoA + phytanate = AMP + diphosphate + H+ + phytanoyl-CoA.

Genes annotated directly (2):
- Acsl1 (acyl-CoA synthetase long-chain family member 1): enables, IEA; ISS; ISO
- Slc27a2 (solute carrier family 27 (fatty acid transporter), member 2): enables, IEA; ISO

Identifier: GO:0050197
Parent terms: is a CoA-ligase activity
